Organism: Homo sapiens
Source: DSigDB
Evidence: approved drug, PubChem bioassay activity

Targets (1):
- FPR1 (formyl peptide receptor 1): IC50_MICROM 7.8 uM

Compound: Penicillin G potassium
